Phenotype: thin cochlear hair cell stereocilia
Species: Mus musculus
Database: Mouse Genome Informatics, Mammalian Phenotype annotations of single-gene genotypes
Description: reduced thickness of the nonmotile, actin-filled specialized microvilli (stereocilia) which are normally arrayed on cochlear inner and outer hair cells
Identifier: MP:0004525
Parent terms: is a abnormal cochlear hair cell stereociliary bundle morphology

Genes whose perturbation gives this phenotype (5):
- Espn (espin): Espn<je>/Espn<je> PMID:16206170
- Grxcr1 (glutaredoxin, cysteine rich 1): Grxcr1<pi-tde>/Grxcr1<pi-tde> PMID:12405956
- Myo15a (myosin XVA): Myo15a<tm1.1Jebd>/Myo15a<tm1.1Jebd> PMID:26302205
- Pls1 (plastin 1 (I-isoform)): Pls1<tm1Fri>/Pls1<tm1Fri> PMID:25124451
- Ripor2 (RHO family interacting cell polarization regulator 2): Ripor2<tm1(KOMP)Vlcg>/Ripor2<tm1(KOMP)Vlcg> PMID:27269051
